Gene list: toll-like receptor signaling pathway
Species: Homo sapiens
Database: Harmonizome dataset GO Biological Process Annotations 2023
Description: Any series of molecular signals generated as a consequence of binding to a toll-like receptor. Toll-like receptors directly bind pattern motifs from a variety of microbial sources to initiate innate immune response. (Gene Ontology, GO_0002224)
Link: http://amigo.geneontology.org/amigo/term/GO_0002224
Set type: biological process
Association: gene-biological process associations from curated gene annotations
Measurement: association by literature curation

Genes (32):
- CTSS (cathepsin S)
- BTK (Bruton tyrosine kinase)
- TIRAP (TIR domain containing adaptor protein)
- IRAK1 (interleukin 1 receptor associated kinase 1)
- IRAK4 (interleukin 1 receptor associated kinase 4)
- TRAF3 (TNF receptor associated factor 3)
- TLR9 (toll like receptor 9)
- MAPKAPK3 (MAPK activated protein kinase 3)
- TNIP3 (TNFAIP3 interacting protein 3)
- PLCG2 (phospholipase C gamma 2)
- IRAK2 (interleukin 1 receptor associated kinase 2)
- TLR2 (toll like receptor 2)
- LY96 (lymphocyte antigen 96)
- TLR6 (toll like receptor 6)
- BCL10 (BCL10 immune signaling adaptor)
- TLR5 (toll like receptor 5)
- MAP3K7 (mitogen-activated protein kinase kinase kinase 7)
- TNIP1 (TNFAIP3 interacting protein 1)
- SCIMP (SLP adaptor and CSK interacting membrane protein)
- RPS6KA3 (ribosomal protein S6 kinase A3)
- HSPD1 (heat shock protein family D (Hsp60) member 1)
- TLR7 (toll like receptor 7)
- TICAM1 (TIR domain containing adaptor molecule 1)
- TLR3 (toll like receptor 3)
- TRAF6 (TNF receptor associated factor 6)
- IRAK3 (interleukin 1 receptor associated kinase 3)
- TLR8 (toll like receptor 8)
- TLR10 (toll like receptor 10)
- TLR1 (toll like receptor 1)
- REG3G (regenerating family member 3 gamma)
- MAPKAPK2 (MAPK activated protein kinase 2)
- TLR4 (toll like receptor 4)
